Organism: Mus musculus
Source: Gene Ontology annotations
Aspect: molecular function
Evidence codes: IBA biological aspect of ancestor; IEA electronic annotation; ISO sequence orthology; ISS sequence or structural similarity

Genes annotated directly (3):
- Setx (senataxin): enables, ISS; IBA; IEA; ISO
- Zgrf1 (zinc finger, GRF-type containing 1): enables, IBA
- Xrn2 (5'-3' exoribonuclease 2): enables, ISS; IEA; ISO

GO term: transcription termination site sequence-specific DNA binding
Binding to a sequence of DNA that promotes termination by RNA polymerase. The transcribed region might be described as a gene, cistron, or operon.
Identifier: GO:0001147
Parent terms: is a transcription cis-regulatory region binding
